acireductone dioxygenase (Ni2+-requiring) activity
Bos taurus, Gene Ontology annotations

Catalysis of the reaction: 1,2-dihydroxy-5-(methylthio)pent-1-en-3-one + O2 = 3-(methylthio)propanoate + CO + formate.

Identifier: GO:0010308
Parent terms: is a oxidoreductase activity, acting on single donors with incorporation of molecular oxygen, incorporation of two atoms of oxygen
Aspect: molecular function
Evidence codes: IEA electronic annotation

Genes annotated directly (1):
- ADI1 (acireductone dioxygenase 1): enables, IEA
